# Infarction

Organism: Homo sapiens
Source: Harmonizome dataset DisGeNET Gene-Phenotype Associations
Set type: phenotype
Association: gene-phenotype associations curated from genetic association studies
Measurement: genetic association by data aggregation from genome-wide association and other genetic association studies

Genes (15):
AGT CSF3 CYBA EPAS1 HIF1A ITGB3 LTA MTHFR MYOCD NOS3 NOTCH3 PDE4D POLR2A PRL TNF

Link: https://www.disgenet.org/browser/0/1/0/C0021308
